Organism: Homo sapiens
Source: Harmonizome dataset GWASdb SNP-Phenotype Associations
Set type: phenotype
Association: gene-phenotype associations by manual GWAS curation
Measurement: genetic association by data aggregation from genome-wide association and other genetic association studies

Genes (833):
HLA-DRA, IL23R, HLA-DQA1, TSBP1, STAT4, LPP, ACKR1, ATG16L1, NOTCH4, TNXB, BLTP1, ATXN2, SLC2A9, OTUD3, NRXN2, ITGAM, ERBB3, HLA-DPA1, GGT1, BAG6, TAP2, MCCD1, CARINH, HLA-F-AS1, EHMT2,
CLEC16A, HLA-DMB, C2, NAA25, CD58, NKX2-3, ETS1, CTSH, HLA-DQA2, HLA-DQB2, HLA-DRB4, IL13, EVI5, TAGAP, BTNL2, ZGPAT, CFB, TNFRSF1A, TRAF1, TNFSF14, AHI1, TNPO3, LACC1, PUS10, TNIP1,
TNFAIP3, GSDMB, CEP43, MST1, MMEL1, HORMAD2, SHROOM3, BACH2, GLIS3, ANKRD55, CD86, LUC7L, SIRPG, IL2RA, HLA-DMA, CCR6, CD69, IFIH1, PRKD2, CYP24A1, CPS1, ZMIZ1, CDKAL1, SLC22A12, METTL1,
CDSN, PSORS1C1, POU5F1, CTLA4, PVT1, PKD2, SP140, STAT3, CBLB, PTPN2, TNFSF15, TCF19, KIF1B, SLC30A7, HLA-DPB1, BANK1, CCND3, PLA2R1, RNF5, BRD2, NCOA5, SPRED2, PPT2, STAT2, LOC100506459,
ITLN1, JAZF1, ATXN2L, AGAP2, INAVA, SBNO2, CLDN14, DHX16, ICOSLG, AGER, SLC34A1, CD247, TIMMDC1, MALT1, PRRC2A, IGF2, CD6, KCNMA1, MGAT5, PHRF1, ZNF767P, DKKL1, MAPK1, SKAP2, ICOS,
RNASEL, GPC5, PXK, PLEK, TMPRSS6, ARHGAP31, CD40, EPS15L1, CLECL1, SPATA2, CD226, MPV17L2, MERTK, LOC100294145, ALMS1P1, SLIT3, HACE1, C6orf15, ADAD1, CIMAP1B, UBASH3A, BATF, IL7R, SLC15A2, CTNNA3,
DLG2, ZFP90, MLANA, LOC100506047, SLC44A4, ARHGEF10, IL17REL, MACIR, CARMIL1, NAT8, FAM107A, TIAM1, SLC14A2, ASAP1, HLA-F, RPS6KB1, DNAJC16, ZBTB46, SOX5, MANBA, CSMD1, NRXN1, ABO, HSPA1L, G6PD,
WHR1, ELMO1, GCKR, SKIC2, BCAS3, HCG22, OPCML, SAMD12, TLL1, PRKRA, ERBB4, SPEF2, NELFE, SAE1, AK5, SUMF1, CTNND2, MSH5, TMEM39A, MPHOSPH9, SNHG28, MYNN, SH2B3, CLSTN2, SYK,
GRIK1, PVR, GRB10, VAV2, ZNF433, KIF21B, SLC7A9, MCTP2, RGS14, RBFOX1, TRIM31, PDZD2, LRRC4C, KANK1, TENM4, MUCL3, LEKR1, PDZRN4, LINC01551, NDFIP1, DNAJB11, ZBTB20, RAPGEF5, RPL5, RREB1,
RELN, FCRL3, UBE2Q2, MOG, TRIM2, C1GALT1, EGFL6, ALPK2, CHST12, PLCL2, NLRP11, SLC24A3, PRKAG2, DSCAML1, TOGARAM2, PCSK5, DAB2, AXDND1, YWHAG, MET, TG, KPNB1, IL12A, NCKAP5, LOC100506023,
GPR75-ASB3, VTI1A, POPDC3, POU2F3, FHIT, HFE, DDX39B, IMMP2L, HSDL1, ETV6, CDH18, PCDH7, DYSF, DIPK1A, PHACTR2, HS6ST3, TRIM10, HDAC9, SDCBP2, NXN, TBC1D4, RNF213, PARD3B, TNKS, SMAD3,
EFNA5, APBB1IP, CNDP2, PKD2L1, GRM7, DGKQ, DPPA2, PKIA, HEMK1, RBMS3, MAML3, CCHCR1, LIPC, CYFIP1, GATC, NKAIN2, ALDH1A2, EVA1A, HSD17B2, CD300A, ZNF423, NSD1, TFDP2, CASK, COL27A1,
NPHS2, RCL1, DENND1A, ERG, TGFBR3, PSORS1C2, ANKRD26P3, PSMD3, MECOM, NRG1, GALNT17, STX8, E2F5, MAGEB10, TNP2, TRAPPC9, ST6GALNAC3, LOC388210, CACNA2D1, CPVL, MUC22, PTCHD1-AS, CPE, AFG2B, KSR2,
ARHGEF12, PIP5K1B, CADM2, MUC21, SYN3, CRACD, CPNE4, WDR72, ABCG2, AACS, RIN2, EPAS1, BABAM2, ARHGEF3, TRIM26, ASB3, APOM, DNAAF4, A2ML1, PLXNA2, CNTN6, ROBO2, OSBP2, IL6, NCF4,
EPHA6, SFSWAP, LOC158435, RPS6KA1, ARHGAP17, PPP3CA, ZFP69, IL7, RAB3B, HNRNPLL, RRP1B, ALK, ARMC9, GFI1, AGBL1, KDM4C, TSPAN16, IRAK2, ALPL, APOL1, GRIK4, GIMAP1-GIMAP5, NOL10, CENPM, AGPAT1,
CHODL, RSPO2, NPAS3, C1QB, SUSD3, DOCK2, SORBS2, CADPS2, FBXO32, USP8, HPGDS, DNM3, LRRK1, UNC5B, PTGER3, CTNNA2, LRP2, ICAM3, PNPLA3, GP1BA, GBA1LP, PSMB8, CDH11, MARCHF8, TTYH2,
TCN2, SLC22A2, IL12RB2, COL25A1, HAPLN1, MTMR3, PAK5, GPLD1, LARGE1, TAFA1, DACH1, MAP3K15, AGXT2, THPO, CEP89, CNTN4, SFI1, SASH1, TNFSF13, PDILT, MXD1, HDGFL3, DIAPH1, CYB5B, SMYD3,
CACNA1C, LOC440600, CFH, PAX8, TNFRSF13B, TBX2, ALDH2, KLRB1, THRB, UMOD, MPDU1, MYH9, DSCAM, TIMM23, STK39, NRXN3, HCG26, SLC6A13, NHS, DPP10, MARCHF1, DOCK7, HECTD4, HBA1, MTUS1,
GRIA4, DENND4A, TMEM79, CDK12, MROH2A, UNCX, MAP3K5, PHACTR1, GABRB1, DGKH, BRAP, SYNPO, ITPR2, SAMM50, GNAS, WDR37, UBE2L3, DAB1, CDK6, ZEB2, RNF185, RPS11, TERT, XPO7, SCARB1,
LIMK2, ALMS1, PRKCE, ZNF516, TYMP, INO80, CCDC162P, OSBPL1A, SLC47A1, PCSK9, ZNF618, PDE3A, ENOX1, PDE4D, TFR2, CETP, MED23, TGFBR2, TFAP2B, GRIP1, SGK1, BAZ1B, ACOXL, MYO3B, MMP26,
HSDL2, ITGA4, DOK6, DTWD2, CHN2, SCN2B, GALP, FBXL20, TNFRSF11A, NCAPH2, MINDY4, CDH2, FLVCR1, MMP25, EPO, COL4A3, KIRREL3, GRIK2, GPC6, VPS37A, PREX1, SLC5A5, JAK3, KIAA1958, CNTNAP5,
MEF2C, CARS1, DDX1, GAREM1, PKN1, CABLES1, KCNQ1, SLC9A9, TNR, TJP2, SPATS2L, SGCZ, SORBS1, NTMT1, GPATCH2L, SHANK2, CEP85L, COL8A1, TLE1, SYNE1, ABCA1, USP10, APBA2, LINC02389, TMEM44,
C8orf34, KAT2B, EXOC4, LINC00189, PRR5L, DCC, FAM234A, NEDD4L, NUDT8, MSRB3, ABCC1, IGHMBP2, FARP1, NFKB1, UNC5C, OGFRL1, FRMD8, NTNG2, ADAM23, ASCC2, PCSK6, USH2A, PCNT, LOC100132891, WDR20,
CAMK2D, IQSEC3, GRAMD1B, PTGES, TBC1D14, MAN1B1, RYR2, LOC146513, MIR99AHG, ASTN2, ABCC4, FGD4, HSPA4L, PDE5A, ZMYND15, MXRA7, TAF8, GRM4, CDH6, FAM120A2P, TTYH1, DNAH7, IFNGR1, LOC100507195, SLC35F3,
RETREG1, DTHD1, CABP5, SLC38A7, PAX9, TTC21A, SMYD2, STK38L, ALKBH6, PPP2R2C, PPM1H, DOCK1, NR5A2, CLIP3, TBX10, KCNK17, SRGAP1, MYO18B, KCNN2, MED27, P3H2, MYOM1, ZDHHC21, APOC1, MARCHF11,
NCALD, CTDSPL, CLYBL, PTPRO, PAQR5, GPA33, SEZ6L, CNTN1, ADARB2, WDPCP, ILDR1, COL11A2, AIFM2, SLC26A7, SP100, KCNJ6, DNER, ISM1, ADAMTS12, IL12RB1, DNAH11, MSRA, GTSF1, RNF168, CD48,
NTN1, FAM13A, DPH6, PIAS4, C8B, HIVEP2, TAFA2, OPTC, MRPL48, MRPL23, FOXP1, FGF12, NOS1AP, OR2L13, SYT1, BEND5, NTM, HPS1, NDST4, LINC00578, MYO5B, SMIM23, PPA2, PRKCH, ZDHHC19,
STK3, TMEM63C, DGKB, FXYD1, LOC645513, MAGI1, RXRB, ZNF202, RNF17, ADAMTS14, TBCA, SLC4A1AP, FOXO3, SLC25A37, GAP43, PRKN, GNAI1, LOC284661, NUDT3, PITPNM3, DOCK5, CDH23, LOC400682, NEGR1, ELAVL4,
CPAMD8, ESRRG, DGKI, FRMD4A, TMEM222, HSP90AA1, CEP128, FABP2, FAM110B, PKHD1, CA10, KIAA1549L, AADACL3, UBE2J1, PRAMEF12, NCOA1, IL21R, GOLGA1, ITGA9, GRID2, IPO11, ARID1A, INSC, PEX7, SH3GL2,
SAR1A, LOXHD1, TNRC6B, SYT17, RTF2, PCDH9, MTHFR, FAM217A, PFN3, RAI1, ANP32CP, CERS6, ADGRB3, TPM4, ISG20, DHRS3, ONECUT2, GPR17, SH3BP5, ZBP1, WWC1, LOC643770, ZAN, ITGA8, TIMP3,
RPH3A, AHCYL2, MAPRE2, PRICKLE2, BBS9, PKD1L2, MS4A4A, CEMIP2, LIMCH1, SEMA3A, KRT2, PLXNA4, LOC100128714, NAV2, RFC2, DPP8, PTPRM, COL26A1, RNF212, PDE10A, GBE1, TDO2, FOCAD, FXYD3, AXIN2,
MYO19, TMEM201, RIMS1, TCP11, CAPN2, TMEM196, CFAP47, SLC12A8, BID, ZC3HC1, MAK, STK40, ABCA13, WWOX, AKAP12, KALRN, SGSH, MMS22L, MKKS, SMARCA2, CNOT1, NPSR1, CELF2, FARP2, MEGF9,
PIGR, CST9, SV2C, YPEL1, DNAH12, MYB, THBS4, PTPRE, TMPO, GRM1, SLC17A3, BMPR1B, ALG6, NFE2, ITGA1, TFRC, RNF181, SPTA1, MLX, VWF, FNDC3B, HLTF, SCN7A, PLA2G4C, TMEM132D,
COL5A1, COL4A1, PRUNE1, GRHL2, NRG4, QSER1, BMP5, USP53

Gene set: abnormality of the upper urinary tract
An abnormality of the upper urinary tract. (Human Phenotype Ontology, HP_0010935)
Link: http://jjwanglab.org/gwasdb/gwasdb2/gwasdb2/go_trait/HP:0010935
